microRNA set: RP11-379H18.1
Species: Homo sapiens
Database: miEAA, NPInter mature

microRNAs (35):
- hsa-miR-142-3p
- hsa-miR-181b-3p
- hsa-miR-188-3p
- hsa-miR-192-3p
- hsa-miR-200b-5p
- hsa-miR-200c-3p
- hsa-miR-205-5p
- hsa-miR-215-5p
- hsa-miR-302a-3p
- hsa-miR-302b-3p
- hsa-miR-302d-3p
- hsa-miR-302e
- hsa-miR-31-5p
- hsa-miR-340-5p
- hsa-miR-369-3p
- hsa-miR-372-3p
- hsa-miR-373-3p
- hsa-miR-374c-5p
- hsa-miR-409-5p
- hsa-miR-4262
- hsa-miR-429
- hsa-miR-454-3p
- hsa-miR-493-5p
- hsa-miR-520a-5p
- hsa-miR-520b-3p
- hsa-miR-520c-3p
- hsa-miR-520d-5p
- hsa-miR-520e-3p
- hsa-miR-532-3p
- hsa-miR-543
- hsa-miR-655-3p
- hsa-miR-670-5p
- hsa-miR-6866-3p
- hsa-miR-7-2-3p
- hsa-miR-877-3p
